microRNA set: Mdm4
Species: Mus musculus
Database: miEAA, miRTarBase mature

microRNAs (2):
- mmu-miR-149-5p
- mmu-miR-16-5p
